Organism: Homo sapiens
Source: CellMarker 2.0
Tissue: Thyroid
Condition: normal

Marker genes (1):
- CD79A (CD79a molecule): experiment (PMID 23335182)

Cell type: B cell, Thyroid
Cell Ontology: CL:0000236
Papers: The differences in T and B cell subsets in thyroid of children with Graves' disease and Hashimoto's thyroiditis. World journal of pediatrics : WJP 2013 (PMID 23335182)
